IPO13 (Homo sapiens): relations recorded in curated interaction databases

IPO13 interacts with ALDH3A2 (IntAct/BioGRID) [PMID 26186194, 28514442, 33961781]; ALX1 (IntAct/BioGRID/HPRD) [PMID 16189514]; ARX (IntAct/BioGRID) [PMID 21653829]; B3GALT2 (IntAct/BioGRID) [PMID 26186194, 28514442, 33961781]; C5AR1 (BioGRID) [PMID 33961781]; CD40 (BioGRID) [PMID 33961781]; CD74 (IntAct/BioGRID) [PMID 30833792]; CHRM3 (IntAct/BioGRID) [PMID 28514442, 33961781]; CIAPIN1 (BioGRID) [PMID 35271311]; CLEC2D (BioGRID) [PMID 33961781]; CRX (BIND/BioGRID/HPRD) [PMID 15143176]; DIABLO (BioGRID) [PMID 35941108]; DUX4 (IntAct/BioGRID) [PMID 26816005]; DUX4L9 (IntAct/BioGRID) [PMID 26816005]; EGFR (BioGRID) [PMID 23956138]; EIF1AX (IntAct/BioGRID/HPRD) [PMID 11447110, 21139563, 23435562]; ESRRA (BioGRID) [PMID 22939629]; F2RL1 (BioGRID) [PMID 33961781]; FAM234A (BioGRID) [PMID 33961781]; FFAR1 (BioGRID) [PMID 33961781]; FPR1 (BioGRID) [PMID 33961781]; GK (BioGRID) [PMID 21988832]; GML (BioGRID) [PMID 33961781]; GPR17 (BioGRID) [PMID 33961781]; GPR182 (BioGRID) [PMID 33961781].
IPO13 interacts with GPR45 (BioGRID) [PMID 33961781]; GPR55 (BioGRID) [PMID 33961781]; GZMH (BioGRID) [PMID 33961781]; HCST (BioGRID) [PMID 33961781]; HIGD1A (IntAct/BioGRID) [PMID 28514442, 33961781]; HK2 (BioGRID) [PMID 35271311]; HLA-B (BioGRID) [PMID 26186194, 33961781]; HMBOX1 (IntAct/BioGRID) [PMID 32296183]; HNF4A (BIND) [PMID 14988562]; HS3ST4 (BioGRID) [PMID 33961781]; ICAM2 (BioGRID) [PMID 33961781]; KLRB1 (BioGRID) [PMID 33961781]; KRT73 (BioGRID) [PMID 33961781]; LRRC25 (BioGRID) [PMID 33961781]; MAGOH (IntAct/BioGRID/HPRD) [PMID 11447110, 21139563, 23435562]; MFSD4A (BioGRID) [PMID 33961781]; MGARP (BioGRID) [PMID 33961781]; MOCS2 (BioGRID) [PMID 35271311]; MYC (IntAct/BioGRID) [PMID 17314511]; NDUFS7 (IntAct/BioGRID) [PMID 28514442]; NOSIP (BioGRID) [PMID 36690276]; NPSR1 (IntAct/BioGRID) [PMID 28298427]; NPTN (BioGRID) [PMID 33961781]; NPY2R (IntAct/BioGRID) [PMID 28514442, 33961781]; NTRK1 (BioGRID) [PMID 25921289].
IPO13 interacts with NUP50 (BioGRID) [PMID 11447110]; NXF1 (BioGRID) [PMID 22658674]; OPALIN (BioGRID) [PMID 33961781]; OPRM1 (IntAct/BioGRID) [PMID 28514442, 33961781]; P2RY10 (BioGRID) [PMID 33961781]; P2RY6 (IntAct/BioGRID) [PMID 30833792]; P2RY8 (BioGRID) [PMID 33961781]; PAX3 (BIND/IntAct/BioGRID) [PMID 15143176, 32296183]; PAX6 (BIND/IntAct/BioGRID/HPRD) [PMID 15143176, 16189514]; PBX4 (IntAct/BioGRID) [PMID 25416956, 29892012, 31515488, 32296183]; PDLIM7 (BioGRID) [PMID 35271311]; PITX1 (IntAct/BioGRID) [PMID 24722188, 32296183]; PLEKHA4 (BioGRID) [PMID 31091453]; PROKR1 (BioGRID) [PMID 33961781]; PSMA1 (IntAct/BioGRID) [PMID 32296183]; PWP2 (BioGRID) [PMID 22939629]; RAN (IntAct/BioGRID/HPRD) [PMID 11447110, 17828378, 21139563, 23435562]; RANBP1 (BioGRID) [PMID 35271311]; RBM8A (IntAct/BioGRID/HPRD) [PMID 11447110, 23435562]; RFPL3 (BioGRID) [PMID 33082305]; RIGI (BioGRID) [PMID 32513696]; RPL5 (BioGRID) [PMID 11447110]; SIGLECL1 (IntAct/BioGRID) [PMID 28514442, 33961781]; SLAMF1 (BioGRID) [PMID 33961781]; SLC15A3 (IntAct/BioGRID) [PMID 30833792].
IPO13 interacts with SLC25A22 (BioGRID) [PMID 33961781]; SPACA1 (IntAct/BioGRID) [PMID 26186194, 28514442]; ST8SIA1 (IntAct/BioGRID) [PMID 26186194, 28514442, 33961781]; STOM (IntAct/BioGRID) [PMID 27173435]; SYNPO2 (BioGRID) [PMID 17828378]; TACSTD2 (BioGRID) [PMID 33961781]; TGOLN2 (IntAct/BioGRID) [PMID 26186194, 28514442, 33961781, 35696571]; THOC6 (BioGRID) [PMID 22939629]; TRIM67 (BioGRID) [PMID 36215168]; UBE2I (IntAct/BioGRID/HPRD) [PMID 11447110, 21139563, 23435562]; UNC93B1 (IntAct/BioGRID) [PMID 30833792]; UPK2 (BioGRID) [PMID 33961781]; VSIG4 (BioGRID) [PMID 33961781]; XPO4 (BioGRID) [PMID 22939629].
IPO13 is in a complex with EIF1AX (CORUM) [PMID 11447110]; MAGOH (CORUM) [PMID 11447110]; RAN (CORUM) [PMID 11447110]; RBM8A (CORUM) [PMID 11447110].